Organism: Mus musculus
Source: Enrichr library MGI Mammalian Phenotype Level 4 2024
Set type: genes associated with a phenotype
Resource: http://www.informatics.jax.org/

Genes (16):
Fancd2 Mta1 Map3k1 Fanci Lamb2 Fign Rorb Pax6 Prph2 Ntrk2 Cdk5rap2 Mitf Eml1 Vsx2 Fzd4 Lrp5

Gene set: Abnormal Retina Development MP:0009772
